ANKRD11
Homo sapiens, Harmonizome dataset Pathway Commons Protein-Protein Interactions

ankyrin repeat domain 11. This locus encodes an ankryin repeat domain-containing protein. The encoded protein inhibits ligand-dependent activation of transcription. Mutations in this gene have been associated with KBG syndrome, which is characterized by macrodontia, distinctive craniofacial features, short stature, skeletal anomalies, global developmental delay, seizures and intellectual disability. Alternatively spliced transcript variants have been described. Related pseudogenes exist on chromosomes 2 and X. [provided by RefSeq, Jan 2012] (NCBI Entrez Gene Database, 29123)

Link: http://www.ncbi.nlm.nih.gov/gene/29123
Set type: interacting protein
Association: protein-protein associations from low-throughput or high-throughput protein-protein interaction data
Measurement: association by data aggregation

Genes (507):
ABR, ACAP2, ACOT11, ACTN4, ADAM10, ADRM1, AGK, AHNAK, AIDA, AKT1S1, ANKRD12, ANXA1, ANXA11, ANXA2, ANXA3, ANXA4, ANXA5, ANXA6, ANXA7, ANXA9, AP1G1, AP1M2, AP2A1, AP2B1, AP3D1,
APPL1, ARAP1, ARCN1, ARF1, ARF4, ARHGAP35, ARHGAP8, ARHGEF10L, ARL1, ARL2, ARL6IP1, ARL8A, ASAH1, ASPSCR1, ATG5, ATG7, ATM, ATP6V0C, ATP6V0D1, ATP6V1A, ATP6V1B2, ATP6V1C1, ATP6V1C2, ATP6V1D, ATP6V1E1,
ATP6V1G1, ATP6V1H, BAZ1A, BAZ1B, BCAP29, BCAP31, BCCIP, BET1, BIN1, BLOC1S5, BLOC1S6, CAB39, CACYBP, CADPS2, CALR, CANX, CASK, CCDC50, CCND1, CCT2, CCT3, CCT4, CCT5, CCT6A, CCT7,
CCT8, CDC42, CDC42BPB, CDC5L, CDCA7L, CDIPT, CDK1, CDK4, CDK5, CENPV, CEP44, CFL1, CHD3, CHD4, CHMP1A, CHMP1B, CHMP2A, CHMP5, CHP1, CISD2, CKAP5, CLTA, CLTC, CNN2, CNPY3,
COG3, COG4, COMMD3, COPB1, COPB2, COPE, COPG1, COPZ1, CPNE1, CPNE3, CSNK1A1, CSNK2A2, CTNNB1, CTNND1, DCTN2, DCTN3, DGKK, DGKQ, DIAPH1, DIDO1, DNM2, DNMBP, DOCK1, DOCK5, DOCK6,
DST, DUSP3, DYNC1H1, DYNC1I2, DYNC1LI2, ECSIT, EHD1, EHD4, EIF2B1, EIF2B2, EIF2B3, EIF2B4, EIF2B5, EIF2D, ELMO3, EPB41L2, EPHA2, EPS8, EPS8L2, EPS8L3, ERGIC1, ERGIC3, ERLIN1, ERLIN2, EXOC1,
EXOC2, EXOC3, EXOC4, EXOC5, EXOC6, EXOC7, EXOC8, FGD4, FLNB, FLOT1, FNBP1L, FRMPD3, GAA, GBF1, GDI2, GIGYF2, GLYR1, GNA11, GNAI1, GNAI2, GNAI3, GNAS, GNB1, GOLGA2, GOLIM4,
GOLPH3, GOPC, GOSR1, GOSR2, GPRC5A, GPS2, GRB2, GRIPAP1, GSK3B, HCFC1, HDAC3, HDAC4, HDAC5, HGS, HLA-C, HOOK1, HOOK2, HSPA1B, HTT, IKZF1, ILKAP, IPCEF1, IQGAP1, IQGAP2, IQGAP3,
IST1, JAK1, KDM1A, KIF1A, KIF20B, KIF2A, KIF4A, KIF5B, KIFC1, KLC1, KLC2, KLC4, LAMP1, LGMN, LGR5, LIN7C, LMO7, LRCH4, LRP10, LZTS2, MAD2L1, MAP2K3, MAP2K4, MAPK1, MAPK14,
MAPK3, MAPK7, MAPK8, MAPK8IP3, MAPKAPK3, MAPRE1, MARK2, MCM2, MKRN3, MOSPD2, MTOR, MVP, MYH9, MYO7B, MYOF, NAPG, NCAPG, NCOA1, NCOA2, NCOA3, NCOR1, NCOR2, NIBAN2, NRAS, NRBP1,
NSF, NSMCE3, NUDC, NUP50, OSBP, OSBPL10, PDCD4, PDCD6, PDCD6IP, PDE4DIP, PDS5A, PDS5B, PGAM5, PHB1, PHB2, PIK3C2B, PIK3R1, PIN1, PITPNA, PITPNB, PKN2, PLA2G4A, PLA2G4B, PLEC, PLEK2,
PLEKHA2, PLEKHA5, PLEKHA7, PLEKHF2, PLEKHG3, PLEKHH1, PLIN3, PLS1, PPM1A, PPP1CA, PPP1CB, PPP1R7, PPP1R9B, PPP2CA, PPP4R3A, PPP5C, PRAF2, PRKAB1, PRKAG1, PRKAR2A, PRKCD, PRKDC, PSEN1, PTK2, PTP4A1,
PTPN1, RAB10, RAB11B, RAB13, RAB14, RAB17, RAB18, RAB19, RAB1A, RAB21, RAB23, RAB2A, RAB33B, RAB35, RAB3GAP1, RAB43, RAB5A, RAB5B, RAB5C, RAB6A, RAB7A, RAB8A, RAB9A, RABAC1, RABEP1,
RABL3, RABL6, RAC1, RAC3, RACGAP1, RACK1, RALA, RALB, RAN, RANBP1, RANBP17, RANGAP1, RAP1A, RAP1GDS1, RAP2B, RAPGEF4, RASL11A, RBX1, RCOR1, RCOR3, RHEB, RHOA, RHOT1, RHOT2, RIF1,
RIMS1, RINT1, RMND1, RPS6KA5, RRAS2, RREB1, RSF1, RSU1, RTN3, SACM1L, SAR1A, SCAMP1, SCAMP2, SCAMP3, SCARB2, SCFD1, SCFD2, SCP2, SDF4, SEC22B, SEC23A, SEC31A, SEC61A1, SEC61B, SEL1L,
SEPTIN10, SEPTIN11, SEPTIN14, SEPTIN2, SEPTIN7, SEPTIN8, SEPTIN9, SFT2D3, SGK3, SHB, SIGMAR1, SKP1, SLC25A33, SLC30A9, SMAD2, SMAD4, SMC1A, SMC2, SMC3, SMC4, SNAP23, SNF8, SNPH, SNX1, SNX12,
SNX13, SNX14, SNX2, SNX3, SNX4, SNX5, SPECC1L, SPTBN1, SRC, STAG1, STAM, STAMBPL1, STARD10, STARD5, STAT1, STAT3, STEAP3, STOML2, STX12, STX16, STX17, STX18, STX3, STX4, STX5,
STXBP2, STXBP3, SWAP70, SYK, SYNE2, SYNJ2BP, TAGLN2, TAP1, TAP2, TBC1D4, TBL1X, TBL1XR1, TCP1, TEC, TFIP11, TFRC, TJP1, TJP2, TLN1, TLN2, TM9SF1, TMED10, TNFAIP8, TOM1, TP53BP2,
TPX2, TRAF2, TRAPPC3, TRAPPC4, TRIM24, TRIM28, TRIM37, TRRAP, TSPOAP1, TXLNA, TXLNG, UBC, UCHL3, UHRF1, ULK3, UNC93B1, URGCP, USE1, USH1C, USP8, USP9X, VAC14, VAMP3, VAMP7, VAMP8,
VAPA, VAPB, VASP, VAV2, VIPAS39, VPS16, VPS18, VPS25, VPS26A, VPS28, VPS29, VPS33A, VPS33B, VPS35, VPS36, VPS37B, VPS4A, VPS4B, VPS51, VTA1, VTI1A, WASF2, WASHC2A, WASL, XPO4,
XPO7, XPOT, ZFPL1, ZFYVE1, ZW10, ZWILCH, ZWINT
